Organism: Homo sapiens
Source: miEAA, NPInter mature

microRNAs (27):
- hsa-miR-1207-3p
- hsa-miR-1252-5p
- hsa-miR-1275
- hsa-miR-1277-3p
- hsa-miR-135a-5p
- hsa-miR-135b-3p
- hsa-miR-148b-3p
- hsa-miR-149-3p
- hsa-miR-152-3p
- hsa-miR-185-3p
- hsa-miR-30a-3p
- hsa-miR-30b-3p
- hsa-miR-30c-1-3p
- hsa-miR-30d-3p
- hsa-miR-30e-3p
- hsa-miR-335-3p
- hsa-miR-34c-3p
- hsa-miR-4306
- hsa-miR-4311
- hsa-miR-516b-3p
- hsa-miR-548c-3p
- hsa-miR-583
- hsa-miR-589-3p
- hsa-miR-608
- hsa-miR-764
- hsa-miR-92a-2-5p
- hsa-miR-93-3p

microRNA set: PIK3R2
